ZNF45 (zinc finger protein 45)
Homo sapiens, ChEA3 tissue library, breast

Content: genes co-expressed with the factor in samples of this tissue

Co-expressed genes (300):
RP11-388G3.1, RP4-633H17.2, OR51M1, GPR156, MESTP2, POTEA, IGHV1-12, IGHV1OR16-3, SPA17P1, IGKV2-23, NCAPD2P1, MKNK2P1, B3GNT2P1, RPS26P35, RP11-956A19.1, HOXA13, OR3D1P, ENPP7P14, PYDC2, CTD-2553L13.7, RP11-635O16.1, RPS21P8, RP1-281E18.1, PABPC1P13, CHEK2P5,
KRTAP2-5P, FAM90A7, IGLV7-35, CFL1P2, RP11-502M1.1, RP11-170L3.5, RP11-466F5.4, RP11-468N14.5, GU182357.6, RP11-266I3.8, AC009237.5, IGKV2D-23, REXO1L4P, HSPE1P19, MED28P5, RP11-56P9.5, RPS5P7, RPP40P1, RP11-399L7.3, FAM90A21P, RP11-324J13.1, CTD-2302A16.2, RP5-945F2.1, MAP1LC3P, CXorf65,
NPS, YR211F11.2, TUBB4BP4, OR51G1, RPS27P12, TAAR9, OR4A5, SETD6P1, RP11-776A13.4, AC152010.1, EFCAB8, RD3, GFRA2, CDH22, CCNYL3, RNF5P1, HMGB3P14, CPLX3, OR9S24P, RP4-591B8.3, RP11-32P22.1, RP11-72M10.7, GM2AP1, RP11-1053O12.1, RP11-210H10__A.1,
RP11-96J19.1, IGKV1D-22, HOXA11, RP11-293G6__B.8, PABPC1P12, CTSLP1, PCDH8P1, RP11-1217F2.19, RPL7L1P12, RP11-113C12.2, RP11-365H23.1, KIR2DS5, BOD1L2, RP11-1007J8.1, SMARCE1P4, RP11-15E1.6, IL2RG, AL590762.11, OR5M5P, RP11-216P16.7, RP11-472G23.3, CCDC102A, RP11-107C10.1, CCDC28A-AS1, KRTAP13-4,
IGKV1-22, OR12D3, KB-288A10.17, GLULP3, AC006987.5, RP11-707M1.7, TMEM100, RPL36AP35, EFHB, CTD-2272G21.2, RP11-754I20.1, RP11-94P14.1, CYP46A4P, RP11-738O11.13, RP1-241P17.7, TFPT, RP11-1217F2.22, TEX36, MEMO1P4, SEMA6D, AC007312.3, RP11-361A21.3, HMGN2P39, DRD5P2, SFTPC,
OSBPL9P1, AP000351.3, BNIP3P36, CELA2B, METTL15P3, KCNT1, OR8U3, RP11-496I2.4, RPA2P3, DEFB113, TRAPPC2B, IMPDH1P6, RPSAP10, RP11-158D2.1, OR5AM1P, EGLN3P1, ARL2BPP6, PDLIM1P2, AC090774.2, RP11-735A19.3, RP11-1109M24.12, AC004754.3, YBX2P1, SLC10A6, MTCO3P10,
GPRASP3P1, AC004987.9, RP4-777G9.1, RPL35AP21, RP11-30P6.1, RP11-197O8.1, OR4K6P, MTND4LP7, MTND5P6, SPTLC1P4, NKX6-2, CNN2P3, RP4-785G19.2, RP5-1050K3.3, FUT7, EIF2S2P2, RP11-81A1.8, NPIPB1P, MARCHF3, RP11-468N14.1, KRT18P64, SLC25A6, PDLIM1P3, RP11-392A14.9, LRIT1,
EGLN2, BRD7P4, UBL4B, RP11-152F13.10, RP11-511I11.2, CFAP77, XTBD1P1, LHCGR, RP11-44F14.4, WDR75, AC128677.3, TRGVB, AKAP8P1, CNN2P2, RP11-626K17.5, RP11-493E3.1, RP11-79C23.1, RP11-5P18.10, MTND4P4, HS3ST5, KIR2DS1, COLEC11, OR7E62P, SYN1, AC002366.3,
AC006987.6, RP11-310H4.6, RP11-1217F2.21, TYRO3P, OSTCP5, AL590763.16, RP11-157L3.11, CASQ1, RPS4XP12, RPL7L1P9, CDX4, RP11-466F5.3, DTX2P1, RP11-989E6.11, PCARE, LINC00328-2P, BORCS8P1, IFNA21, AC002429.5, SMARCE1P3, PABPC1P8, SPMIP7, AP1S2P1, OR2T11, AC004022.8,
RP11-644F5.12, SBDS, ZP3RP, TRMT112P3, NR4A3, RP11-501C14.9, RP11-568G11.4, SH2B1, RP11-479A21.1, FAM151B, ADAM21P1, RP11-548K12.10, MTCYBP29, MT1HL1, TSPYL6, FAM90A10, MTATP6P19, KLF2P2, ESRRA, FOXO4, SYT7, CFL1P3, SLC23A2, OR7E122P, RP11-29O6.2,
AC125634.1, KARS1P2, PIK3C2B, ALOX12P2, NUDT1, TBX21, TRPV3, RAP1GAP, TYW1, MTCYBP32, RPL10AP5, RP11-548K12.3, OFD1P17, VN1R17P, FOLH1B, RP11-192C21.3, RP11-707O23.5, ZNF709, OR8G1, GRIA3, WBP11P1, IGLVIVOR22-1, RP5-1173I20.1, RPL21P108, RP11-366M4.14,
FUT8, AL121578.7, NDUFS5P2, RP11-582E3.4, PGAP4, KNOP1P5, GALNTL6, GOLGA2P3Y, SBDSP1, ZMYND15, RPSAP50, RP11-272P10.3, RP13-36G14.3, CYP2T3P, AF186192.5, OR5AP1P, GXYLT1P3, RP11-822E23.6, MRPL22, SSTR4, SNX18P26, PSG4, BAZ2A, OR4E2, UOX
